microRNA set: PASK
Species: Homo sapiens
Database: miEAA, NPInter mature

microRNAs (3):
hsa-miR-377-3p, hsa-miR-494-3p, hsa-miR-22-3p
